hemorrhagic ovary cyst
Mus musculus, Mouse Genome Informatics, Mammalian Phenotype annotations of single-gene genotypes

presence of one or more fluid-filled membranous sacs containing blood within the ovary

Identifier: MP:0014604
Synonyms: hemorrhagic ovarian cysts
Parent terms: is a ovary cyst; is a hematocyst

Genes whose perturbation gives this phenotype (12):
- Cyp19a1 (cytochrome P450, family 19, subfamily a, polypeptide 1): Cyp19a1<tm1Toda>/Cyp19a1<tm1Toda> PMID:11431142; Cyp19a1<tm1Esi>/Cyp19a1<tm1Esi> PMID:12205030
- Esr1 (estrogen receptor 1 (alpha)): Esr1<tm1.1Gust>/Esr1<tm1.1Gust> PMID:22800760
- Fancl (Fanconi anemia, complementation group L): Fancl<gcd>/Fancl<gcd> PMID:1924340
- Foxc1 (forkhead box C1): Foxc1<tm1Blh>/Foxc1<tm1Blh> PMID:16412416
- Nr1h3 (nuclear receptor subfamily 1, group H, member 3): Nr1h3<tm1Djm>/Nr1h3<tm1Djm> PMID:19325005
- Pcsk6 (proprotein convertase subtilisin/kexin type 6): Pcsk6<tm1Rob>/Pcsk6<tm1Rob> PMID:21183657
- repro46: repro46/repro46
- Spata22 (spermatogenesis associated 22): Spata22<repro42>/Spata22<repro42> PMID:22011390
- Taf4b (TATA-box binding protein associated factor 4b): Taf4b<tm1Rtj>/Taf4b<tm1Rtj> PMID:19684329
- Tiparp (TCDD-inducible poly(ADP-ribose) polymerase): Tiparp<Gt(ROSA)79Sor>/Tiparp<Gt(ROSA)79Sor> PMID:19056881
- Wdr11 (WD repeat domain 11): Wdr11<Gt(Ayu21-KBW205)Imeg>/Wdr11<Gt(Ayu21-KBW205)Imeg> PMID:29263200
- Ybx2 (Y box protein 2): Ybx2<tm1Nbh>/Ybx2<tm1Nbh> PMID:15824319
